16-hydroxypalmitate dehydrogenase activity (GO:0103002)
Homo sapiens, miEAA, GO Annotations indirect mature

microRNAs (37):
hsa-miR-1270, hsa-miR-1293, hsa-miR-211-3p, hsa-miR-26b-5p, hsa-miR-3127-5p, hsa-miR-3154, hsa-miR-3185, hsa-miR-363-5p, hsa-miR-3665, hsa-miR-4270, hsa-miR-4441, hsa-miR-4483, hsa-miR-4683, hsa-miR-4690-5p, hsa-miR-4736, hsa-miR-4747-5p, hsa-miR-4781-3p, hsa-miR-506-5p, hsa-miR-5196-5p, hsa-miR-541-3p, hsa-miR-6134, hsa-miR-620, hsa-miR-654-5p, hsa-miR-6745, hsa-miR-6748-5p,
hsa-miR-6754-5p, hsa-miR-6756-5p, hsa-miR-6757-5p, hsa-miR-6766-5p, hsa-miR-6769a-5p, hsa-miR-6769b-5p, hsa-miR-6808-5p, hsa-miR-6880-5p, hsa-miR-6893-5p, hsa-miR-7515, hsa-miR-940, hsa-miR-9500
